Compound: probucol
Species: Homo sapiens
Database: DSigDB
Evidence: PubChem bioassay activity

Targets (1):
- S1PR4 (sphingosine-1-phosphate receptor 4)
